# glucosyltransferase activity

Organism: Bos taurus
Source: Gene Ontology annotations
Aspect: molecular function
Evidence codes: IBA biological aspect of ancestor; IEA electronic annotation; ISS sequence or structural similarity

Catalysis of the transfer of a glucosyl group to an acceptor molecule, typically another carbohydrate or a lipid.

Genes annotated directly (6):
- ALG6 (ALG6 alpha-1,3-glucosyltransferase): enables, IEA
- GBA1 (glucosylceramidase beta 1): enables, IEA; ISS
- GBA2 (glucosylceramidase beta 2): enables, IEA
- GLT8D1 (glycosyltransferase 8 domain containing 1): enables, IBA
- GLT8D2 (glycosyltransferase 8 domain containing 2): enables, IBA
- POGLUT1 (protein O-glucosyltransferase 1): enables, IEA

Further genes annotated to more specific terms (15):
ALG5, PLOD3, GYS1, GYG2, UGCG, UGGT1, ALG10, B3GLCT, GYS2, UGT3A2, POGLUT2, ALG8, LOC525484, UGGT2, GYG1

Identifier: GO:0046527
Parent terms: is a hexosyltransferase activity
Child terms with annotated genes: dolichyl-phosphate-glucose-glycolipid alpha-glucosyltransferase activity (3); procollagen glucosyltransferase activity (1); alpha-1,4-glucan glucosyltransferase (NDP-glucose donor) activity (2); UDP-glucosyltransferase activity (13)
